Organism: Homo sapiens
Source: DisGeNET, all sources
Class: Finding

Score 0.1 to 0.3 (295):
AGA, ACAN, NR0B1, AHSG, ATR, ATRX, BLM, BMP2, BRAF, BTK, CAV1, SCARB2, CDC6, CDKN1C, CENPE, COL2A1, COMP, CREBBP, CTBP1, CTNS, CYB5A, CYP11A1, CYP11B1, CYP17A1, CYP19A1,
DCC, DDB2, DPP6, DUSP6, DVL1, DVL3, ELN, EP300, ERCC2, ERCC3, ERCC4, ERCC5, ESR1, EVC, EXT1, EYA1, FBN1, FGF8, FGFR1, FLNB, FMR1, FOS, FSHB, FSHR, NR5A1,
GATA4, GBA1, GH1, GHR, GHSR, GJA1, GJB2, GLI1, GLI2, GNRH1, GNRHR, GPX4, GTF2E2, GTF2I, HRAS, HSD3B2, HSD17B4, HSPG2, IGF1, IGF1R, IGF2, IGFALS, IHH, INPPL1, INSR,
ITGB6, ANOS1, KCNJ2, KCNJ8, KISS1, KRAS, LETM1, LIG4, LIMK1, LTBP3, MECP2, MAP3K1, KMT2A, MMP13, MT-ATP8, MT-CO1, MT-CO2, MT-CO3, MT-ND1, MT-ND4, MT-ND5, MT-ND6, MT-TF, MT-TH, MT-TL1,
MT-TQ, MT-TS1, MT-TS2, MT-TW, MVK, NEU1, TONSL, NRAS, ROR2, ORC1, ORC4, OTX2, PAX1, PCNT, PCSK1, PDGFRB, ENPP1, PEX1, PEX6, PIK3C2A, PIK3R1, POMC, POR, POU1F1, POU3F4,
PPARG, PPP1CB, PROP1, PTEN, PTPN11, ALDH18A1, RAD21, RAF1, RASA2, RBBP8, RFC2, RIT1, RMRP, RPS6KA3, RRAS, MSMO1, SMARCA2, SMARCA4, SMARCB1, SMPD1, SOS1, SOS2, SOX3, SOX9, SOX10,
SRP54, SRY, STAT1, VAMP7, TAC3, TACR3, TAF13, MAP3K7, TBCE, THRA, THRB, TP53, TRH, TRPS1, CLIP2, WHCR, NSD2, NELFA, WNT5A, WT1, XPA, XPC, PCGF2, ZBTB16, RNF113A,
PAX8, SHOC2, GDF5, LZTR1, SMC1A, ARID1A, CDC45, HESX1, FGF17, BAZ1B, SLC7A7, SMC3, BMP15, LONP1, HS6ST1, EIF2AK3, CHST3, GTF2IRD1, PTDSS1, CUL7, FARSB, ABCC9, HUWE1, CD96, TRAIP,
SEMA3A, AGPAT2, PLK4, WDR4, GJB6, CPLX1, SRCAP, POP1, CHP1, RNF13, MRAS, CEP152, TAB2, OBSL1, ZFPM2, SPIDR, KAT6B, ORC6, FLRT3, NIPBL, NSMF, BSCL2, TBL2, AHDC1, ANKRD11,
PSMC3IP, SLC25A24, DONSON, RRM2B, PAM16, GMNN, SBDS, NIN, MBTPS2, PIGT, DYNC2LI1, WWOX, FGFRL1, IL17RD, NSUN2, PPP2R3C, PHIP, IFT57, RBM28, MSTO1, SETD5, SLC29A3, RNPC3, CHD7, WDR11,
NGLY1, CPAP, HDAC8, MRPS22, KIF15, NUP107, GATAD2B, ARID1B, DMRT3, TRPV4, PROK2, FAM111A, NSD1, SECISBP2, EFL1, ALG9, DCAF17, CDT1, SPRY4, SPRTN, CCDC8, ATRIP, ANTXR1, KISS1R, COX4I2,
LHX4, KLC4, RSPRY1, TMEM67, PROKR2, EVC2, DNAJC21, MPLKIP, A2ML1, CCBE1, CKAP2L, UBR1, MCM9, H19, CAVIN1, CCDC141, FEZF1, SOHLH1, GTF2H5, RNU4ATAC

Disease: Delayed bone age
UMLS: C0541764
